Organism: Rattus norvegicus
Source: Gene Ontology annotations
Aspect: molecular function
Evidence codes: ISO sequence orthology

Genes annotated directly (1):
- Ccl5 (C-C motif chemokine ligand 5): enables, ISO

GO term: chemokine receptor antagonist activity
Interacts with chemokine receptors to reduce the action of a chemokine.
Identifier: GO:0046817
Parent terms: is a receptor antagonist activity
